Organism: Mus musculus
Source: Alliance of Genome Resources curated wild-type expression
Aspect: anatomical structure

Genes expressed here (465):
- Cand2 (cullin associated and neddylation dissociated 2 (putative)): (TS23, RNA in situ) PMID:21267068
- Sema4f: (TS20, RNA in situ) PMID:20436479; (TS22, RNA in situ) PMID:20436479; 1 more
- G2e3: (TS20, RNA in situ) PMID:20436479; (TS22, RNA in situ) PMID:20436479; 1 more
- Ntrk3: (TS24, RNA in situ) PMID:20436479; (TS20, RNA in situ) PMID:20436479; 1 more
- Slc6a11: (TS23, RNA in situ) PMID:21267068
- Rad51: (TS23, RNA in situ) PMID:21267068
- Slc2a13: (TS23, RNA in situ) PMID:21267068
- Ncor2: (TS23, RNA in situ) PMID:21267068
- Erbb2: (TS20, RNA in situ) PMID:20436479; (TS24, RNA in situ) PMID:20436479; 1 more
- Mesd: (TS23, RNA in situ) PMID:21267068
- Gsc: (TS24, RNA in situ) PMID:20436479; (TS22, RNA in situ) PMID:20436479; 1 more
- Pld2: (TS23, RNA in situ) PMID:21267068
- Dlx1: (TS24, RNA in situ) PMID:20436479; (TS20, RNA in situ) PMID:20436479; 1 more
- Zic2: (TS24, RNA in situ) PMID:20436479; (TS22, RNA in situ) PMID:20436479; 1 more
- 6430548M08Rik: (TS20, RNA in situ) PMID:20436479; (TS22, RNA in situ) PMID:20436479; 1 more
- F2r: (TS24, RNA in situ) PMID:20436479; (TS22, RNA in situ) PMID:20436479; 1 more
- Axin1: (TS22, RNA in situ) PMID:20436479; (TS20, RNA in situ) PMID:20436479; 1 more
- Sox11: (TS20, RNA in situ) PMID:20436479; (TS22, RNA in situ) PMID:20436479; 1 more
- Psmg1: (TS23, RNA in situ) PMID:21267068
- Id4: (TS22, RNA in situ) PMID:20436479; (TS20, RNA in situ) PMID:20436479; 1 more
- Rasa3: (TS23, RNA in situ) PMID:21267068
- Crym: (TS20, RNA in situ) PMID:20436479; (TS22, RNA in situ) PMID:20436479; 1 more
- Egfr: (TS23, RNA in situ) PMID:21267068
- Sox8: (TS23, RNA in situ) PMID:21267068
- Uhrf1: (TS23, RNA in situ) PMID:21267068
- Mthfd1: (TS23, RNA in situ) PMID:21267068
- Zdhhc8: (TS23, RNA in situ) PMID:21267068
- Lmo3: (TS24, RNA in situ) PMID:20436479; (TS20, RNA in situ) PMID:20436479; 1 more
- Lhx8 (LIM homeobox protein 8): (TS24, RNA in situ) PMID:20436479; (TS22, RNA in situ) PMID:20436479; 1 more
- Ier5l: (TS23, RNA in situ) PMID:21267068
- Aldh1l1: (TS23, RNA in situ) PMID:21267068
- Ccnd1: (TS20, RNA in situ) PMID:20436479; (TS22, RNA in situ) PMID:20436479; 1 more
- Sox2: (TS23, RNA in situ) PMID:21267068
- Cbfa2t2: (TS23, RNA in situ) PMID:21267068
- Ebf3: (TS20, RNA in situ) PMID:20436479; (TS22, RNA in situ) PMID:20436479; 1 more
- Hus1: (TS23, RNA in situ) PMID:21267068
- Psrc1: (TS23, RNA in situ) PMID:21267068
- Atp1b1: (TS23, RNA in situ) PMID:21267068
- Ubr5: (TS23, RNA in situ) PMID:21267068
- Lhx9: (TS20, RNA in situ) PMID:20436479; (TS22, RNA in situ) PMID:20436479; 1 more
- Bhlhb9: (TS22, RNA in situ) PMID:20436479; (TS24, RNA in situ) PMID:20436479; 1 more
- Igf2bp1: (TS24, RNA in situ) PMID:20436479; (TS22, RNA in situ) PMID:20436479; 1 more
- Pou3f3: (TS23, RNA in situ) PMID:21267068
- Metrn: (TS23, RNA in situ) PMID:21267068
- Ephb2: (TS24, RNA in situ) PMID:20436479; (TS22, RNA in situ) PMID:20436479; 1 more
- Rgcc: (TS23, RNA in situ) PMID:21267068
- Paqr6 (progestin and adipoQ receptor family member VI): (TS23, RNA in situ) PMID:21267068
- Gsx2: (TS22, RNA in situ) PMID:20436479; (TS20, RNA in situ) PMID:20436479; 1 more
- Pea15a: (TS23, RNA in situ) PMID:21267068
- H1f6: (TS23, RNA in situ) PMID:21267068
- Pdpn: (TS23, RNA in situ) PMID:21267068
- Plagl1: (TS24, RNA in situ) PMID:20436479; (TS20, RNA in situ) PMID:20436479; 1 more
- Pitx2: (TS24, RNA in situ) PMID:20436479; (TS22, RNA in situ) PMID:20436479; 1 more
- Sema5a: (TS24, RNA in situ) PMID:20436479; (TS20, RNA in situ) PMID:20436479; 1 more
- Snhg11: (TS20, RNA in situ) PMID:20436479; (TS24, RNA in situ) PMID:20436479; 1 more
- Clcn3: (TS23, RNA in situ) PMID:21267068
- Zfta: (TS20, RNA in situ) PMID:20436479; (TS22, RNA in situ) PMID:20436479; 1 more
- Insm1: (TS20, RNA in situ) PMID:20436479; (TS23, RNA in situ) PMID:21267068; 2 more
- Dkk2: (TS20, RNA in situ) PMID:10495270
- Tmcc3: (TS24, RNA in situ) PMID:20436479; (TS20, RNA in situ) PMID:20436479; 1 more
- Thbs1: (TS20, RNA in situ) PMID:20436479; (TS24, RNA in situ) PMID:20436479; 1 more
- Pax6: (TS23, RNA in situ) PMID:21267068
- Rnf152: (TS24, RNA in situ) PMID:20436479; (TS22, RNA in situ) PMID:20436479; 1 more
- Alk: (TS21, immunohistochemistry) PMID:16458083
- Acadl: (TS23, RNA in situ) PMID:21267068
- Tjp1: (TS21, immunohistochemistry) PMID:32792525
- Ncoa1: (TS20, RNA in situ) PMID:20436479; (TS22, RNA in situ) PMID:20436479; 1 more
- Hmgb2: (TS20, RNA in situ) PMID:20436479; (TS22, RNA in situ) PMID:20436479; 2 more
- Nkx6-1: (TS24, RNA in situ) PMID:20436479; (TS20, RNA in situ) PMID:20436479; 1 more
- Arx: (TS20, RNA in situ) PMID:20436479; (TS22, RNA in situ) PMID:20436479; 1 more
- Per1: (TS24, RNA in situ) PMID:20436479; (TS22, RNA in situ) PMID:20436479; 1 more
- Ticrr: (TS23, RNA in situ) PMID:21267068
- 4921524J17Rik (RIKEN cDNA 4921524J17 gene): (TS20, RNA in situ) PMID:20436479; (TS22, RNA in situ) PMID:20436479; 1 more
- Psph: (TS23, RNA in situ) PMID:21267068
- Cpap: (TS23, RNA in situ) PMID:21267068
- Fezf2: (TS24, RNA in situ) PMID:20436479; (TS22, RNA in situ) PMID:20436479; 1 more
- Myorg: (TS23, RNA in situ) PMID:21267068
- Dipk1c: (TS23, RNA in situ) PMID:21267068
- Nos1: (TS24, RNA in situ) PMID:20436479; (TS22, RNA in situ) PMID:20436479; 1 more
- Phf19: (TS23, RNA in situ) PMID:21267068
- Fgfr1: (TS24, RNA in situ) PMID:20436479; (TS22, RNA in situ) PMID:20436479; 1 more
- Rmst: (TS22, RNA in situ) PMID:20436479; (TS24, RNA in situ) PMID:20436479; 1 more
- Nhlh1: (TS23, RNA in situ) PMID:21267068
- Msx2: (TS24, RNA in situ) PMID:20436479; (TS20, RNA in situ) PMID:20436479; 1 more
- Rbpms2: (TS24, RNA in situ) PMID:20436479; (TS22, RNA in situ) PMID:20436479; 1 more
- Brip1: (TS23, RNA in situ) PMID:21267068
- Ndnf (neuron-derived neurotrophic factor): (TS23, RNA in situ) PMID:21267068
- Pbk: (TS23, RNA in situ) PMID:21267068
- Fgfbp3: (TS23, RNA in situ) PMID:21267068
- Tpbg: (TS23, RNA in situ) PMID:21267068
- Iqcg: (TS23, RNA in situ) PMID:21267068
- Nkx6-2: (TS22, RNA in situ) PMID:20436479; (TS24, RNA in situ) PMID:20436479; 1 more
- Bcan: (TS23, RNA in situ) PMID:21267068
- Dlx5: (TS20, RNA in situ) PMID:20436479; (TS24, RNA in situ) PMID:20436479; 1 more
- Cbx1: (TS23, RNA in situ) PMID:21267068
- Dkk3: (TS22, RNA in situ) PMID:20436479; (TS24, RNA in situ) PMID:20436479; 3 more
- Nol3: (TS24, RNA in situ) PMID:20436479; (TS20, RNA in situ) PMID:20436479; 1 more
- Epha5: (TS22, RNA in situ) PMID:20436479; (TS24, RNA in situ) PMID:20436479; 1 more
- Pla2g5: (TS23, RNA in situ) PMID:21267068
- Tcf7l2: (TS23, RNA in situ) PMID:21267068
- Gm5648: (TS23, RNA in situ) PMID:21267068
- Ckb: (TS23, RNA in situ) PMID:21267068
- Igfbp2: (TS22, RNA in situ) PMID:20436479; (TS24, RNA in situ) PMID:20436479; 1 more
- Rlbp1: (TS23, RNA in situ) PMID:21267068
- Wif1: (TS20, RNA in situ) PMID:20436479; (TS24, RNA in situ) PMID:20436479; 1 more
- Mfge8: (TS23, RNA in situ) PMID:21267068
- Plxnb2: (TS23, RNA in situ) PMID:21267068
- Slc39a1: (TS23, RNA in situ) PMID:21267068
- Hmga2: (TS23, RNA in situ) PMID:21267068
- Lmcd1: (TS23, RNA in situ) PMID:21267068
- Pbx1: (TS20, RNA in situ) PMID:20436479; (TS24, RNA in situ) PMID:20436479; 1 more
- Sgo2a (shugoshin 2A): (TS23, RNA in situ) PMID:21267068
- Gad1: (TS20, RNA in situ) PMID:20436479; (TS24, RNA in situ) PMID:20436479; 1 more
- Ntng2: (TS20, RNA in situ) PMID:20436479; (TS24, RNA in situ) PMID:20436479; 1 more
- Pcx: (TS23, RNA in situ) PMID:21267068
- Nkx2-1: (TS24, RNA in situ) PMID:20436479; (TS20, RNA in situ) PMID:20436479; 1 more
- Tppp3: (TS23, RNA in situ) PMID:21267068
- Bmp4: (TS20, RNA in situ) PMID:20436479; (TS22, RNA in situ) PMID:20436479; 1 more
- Sox9: (TS23, RNA in situ) PMID:21267068
- Tmem47: (TS23, RNA in situ) PMID:21267068
- Igsf1: (TS24, RNA in situ) PMID:20436479; (TS20, RNA in situ) PMID:20436479; 1 more
- Slit2: (TS24, RNA in situ) PMID:20436479; (TS22, RNA in situ) PMID:20436479; 1 more
- Spry2 (sprouty RTK signaling antagonist 2): (TS20, RNA in situ) PMID:20436479; (TS24, RNA in situ) PMID:20436479; 1 more
- Map2: (TS20, immunohistochemistry) PMID:7956838
- Otp: (TS22, RNA in situ) PMID:20436479; (TS24, RNA in situ) PMID:20436479; 1 more
- Scd3: (TS23, RNA in situ) PMID:21267068
- Bora: (TS23, RNA in situ) PMID:21267068
- Arsg: (TS23, RNA in situ) PMID:21267068
- Gcsh: (TS23, RNA in situ) PMID:21267068
- Pds5a (PDS5 cohesin associated factor A): (TS23, RNA in situ) PMID:21267068
- Kif20a: (TS23, RNA in situ) PMID:21267068
- Zswim6: (TS20, RNA in situ) PMID:20436479; (TS24, RNA in situ) PMID:20436479; 1 more
- Ascl1: (TS20, RNA in situ) PMID:8217843
- Sp5: (TS23, RNA in situ) PMID:21267068
- Pdlim4: (TS23, RNA in situ) PMID:21267068
- Paics: (TS23, RNA in situ) PMID:21267068
- Col4a5: (TS23, RNA in situ) PMID:21267068
- Vim: (TS22, RNA in situ) PMID:20436479; (TS20, RNA in situ) PMID:20436479; 1 more
- Trps1: (TS23, RNA in situ) PMID:21267068
- Npas3: (TS23, RNA in situ) PMID:21267068
- Nes: (TS25, immunohistochemistry) PMID:28340569; (TS23, RNA in situ) PMID:21267068
- Trip6: (TS24, RNA in situ) PMID:20436479; (TS20, RNA in situ) PMID:20436479; 1 more
- Wnt3a: (TS22, RNA in situ) PMID:20436479; (TS24, RNA in situ) PMID:20436479; 1 more
- Tle2: (TS20, immunohistochemistry) PMID:9874198; (TS23, RNA in situ) PMID:21267068
- Lbhd2: (TS22, RNA in situ) PMID:20436479; (TS24, RNA in situ) PMID:20436479; 1 more
- Sox1: (TS23, RNA in situ) PMID:21267068
- Gpt2: (TS23, RNA in situ) PMID:21267068
- Gpc4: (TS23, RNA in situ) PMID:21267068
- Avp: (TS24, RNA in situ) PMID:20436479; (TS22, RNA in situ) PMID:20436479; 1 more
- Akna: (TS23, RNA in situ) PMID:21267068
- Magel2: (TS22, RNA in situ) PMID:20436479; (TS24, RNA in situ) PMID:20436479; 1 more
- Tcf19: (TS22, RNA in situ) PMID:20436479; (TS20, RNA in situ) PMID:20436479; 1 more
- Cemip2: (TS20, RNA in situ) PMID:20436479; (TS22, RNA in situ) PMID:20436479; 1 more
- Nap1l1: (TS24, RNA in situ) PMID:20436479; (TS22, RNA in situ) PMID:20436479; 1 more
- Prox1: (TS24, RNA in situ) PMID:20436479; (TS20, RNA in situ) PMID:20436479; 1 more
- Pgcka1: (TS23, RNA in situ) PMID:21267068
- Igsf8: (TS23, RNA in situ) PMID:21267068
- Nrg1: (TS24, RNA in situ) PMID:20436479; (TS20, RNA in situ) PMID:20436479; 1 more
- Fabp7: (TS21, RNA in situ) PMID:7956838; (TS23, RNA in situ) PMID:21267068; 1 more
- Gad2 (glutamic acid decarboxylase 2): (TS22, RNA in situ) PMID:20436479; (TS24, RNA in situ) PMID:20436479; 1 more
- Hes6: (TS23, RNA in situ) PMID:21267068
- Gtf3c2: (TS23, RNA in situ) PMID:21267068
- Brca1: (TS23, RNA in situ) PMID:21267068
- Chaf1b: (TS23, RNA in situ) PMID:21267068
- Pacrg: (TS23, RNA in situ) PMID:21267068
- Ednrb: (TS23, RNA in situ) PMID:21267068
- Ptpru: (TS22, RNA in situ) PMID:20436479; (TS24, RNA in situ) PMID:20436479; 1 more
- Dlg1 (discs large MAGUK scaffold protein 1): (TS22, knock-in reporter) PMID:11238884; (TS20, knock-in reporter) PMID:11238884
- Adcyap1 (adenylate cyclase activating polypeptide 1): (TS24, RNA in situ) PMID:20436479; (TS20, RNA in situ) PMID:20436479; 1 more
- Nr2e1: (TS23, RNA in situ) PMID:21267068
- Mgst1 (microsomal glutathione S-transferase 1): (TS23, RNA in situ) PMID:21267068
- Mir291a (microRNA 291a): (TS23, RNA in situ) PMID:21267068
- Asf1b: (TS23, RNA in situ) PMID:21267068
- Oprl1: (TS20, RNA in situ) PMID:20436479; (TS22, RNA in situ) PMID:20436479; 1 more
- Urod: (TS23, RNA in situ) PMID:21267068
- Robo1: (TS24, RNA in situ) PMID:20436479; (TS22, RNA in situ) PMID:20436479; 1 more
- Robo3: (TS20, RNA in situ) PMID:20436479; (TS22, RNA in situ) PMID:20436479; 1 more
- Slc1a3: (TS23, RNA in situ) PMID:21267068
- Lama1: (TS23, RNA in situ) PMID:21267068
- Sim1: (TS24, RNA in situ) PMID:20436479; (TS22, RNA in situ) PMID:20436479; 1 more
- Ntn1: (TS23, RNA in situ) PMID:21267068; (TS22, RNA in situ) PMID:10908620
- Boc: (TS23, RNA in situ) PMID:21267068
- Abcd2: (TS23, RNA in situ) PMID:21267068
- Msx1: (TS24, RNA in situ) PMID:20436479; (TS22, RNA in situ) PMID:20436479; 1 more
- Dbx1: (TS24, RNA in situ) PMID:20436479; (TS22, RNA in situ) PMID:20436479; 2 more
- Nefl: (TS24, RNA in situ) PMID:20436479; (TS22, RNA in situ) PMID:20436479; 1 more
- Enkd1: (TS23, RNA in situ) PMID:21267068
- Sdk2: (TS23, RNA in situ) PMID:21267068
- Hes1: (TS23, RNA in situ) PMID:21267068
- Gli3: (TS23, RNA in situ) PMID:21267068; (TS20, RNA in situ) PMID:20436479; 2 more
- H2ac25: (TS24, RNA in situ) PMID:20436479; (TS22, RNA in situ) PMID:20436479; 1 more
- Dcx: (TS22, RNA in situ) PMID:20436479; (TS24, RNA in situ) PMID:20436479; 1 more
- Nrip2: (TS20, RNA in situ) PMID:20436479; (TS22, RNA in situ) PMID:20436479; 1 more
- Pdlim5: (TS23, RNA in situ) PMID:21267068
- Shc3: (TS23, RNA in situ) PMID:21267068
- Nectin3: (TS20, RNA in situ) PMID:20436479; (TS24, RNA in situ) PMID:20436479; 1 more
- Dlx6os1: (TS24, RNA in situ) PMID:20436479; (TS20, RNA in situ) PMID:20436479; 1 more
- Npc2: (TS23, RNA in situ) PMID:21267068
- Nkx2-2: (TS20, RNA in situ) PMID:20436479; (TS22, RNA in situ) PMID:20436479; 1 more
- Isl1: (TS24, RNA in situ) PMID:20436479; (TS20, RNA in situ) PMID:20436479; 1 more
- Gnai2: (TS23, RNA in situ) PMID:21267068
- Rec8: (TS23, RNA in situ) PMID:21267068
- Gsta4: (TS23, RNA in situ) PMID:21267068
- Pard3b: (TS23, RNA in situ) PMID:21267068
- Sema6d: (TS24, RNA in situ) PMID:20436479; (TS20, RNA in situ) PMID:20436479; 1 more
- Camk2a: (TS23, RNA in situ) PMID:21267068
- Csdc2: (TS23, RNA in situ) PMID:21267068
- Irx5: (TS20, RNA in situ) PMID:20436479; (TS22, RNA in situ) PMID:20436479; 1 more
- Aif1l: (TS23, RNA in situ) PMID:21267068
- Cntfr: (TS24, RNA in situ) PMID:20436479; (TS22, RNA in situ) PMID:20436479; 1 more
- Mageh1: (TS22, RNA in situ) PMID:20436479; (TS20, RNA in situ) PMID:20436479; 1 more
- Fgf10: (TS22, RNA in situ) PMID:16123981
- Bub1b: (TS23, RNA in situ) PMID:21267068
- Abhd4 (abhydrolase domain containing 4): (TS23, RNA in situ) PMID:21267068
- Mir9-2hg: (TS22, RNA in situ) PMID:20436479; (TS24, RNA in situ) PMID:20436479; 2 more
- Sdf2l1: (TS23, RNA in situ) PMID:21267068
- Ints5: (TS20, RNA in situ) PMID:20436479; (TS24, RNA in situ) PMID:20436479; 1 more
- Tfdp2: (TS23, RNA in situ) PMID:21267068
- Ttc12: (TS23, RNA in situ) PMID:21267068
- Cdca3: (TS23, RNA in situ) PMID:21267068
- Ckap5: (TS23, RNA in situ) PMID:21267068
- Rax: (TS24, RNA in situ) PMID:20436479; (TS20, RNA in situ) PMID:20436479; 2 more
- Dlx2: (TS22, RNA in situ) PMID:20436479; (TS20, RNA in situ) PMID:20436479; 1 more
- Ccnd2: (TS20, RNA in situ) PMID:20436479; (TS22, RNA in situ) PMID:20436479; 1 more
- Sox14: (TS20, RNA in situ) PMID:20436479; (TS24, RNA in situ) PMID:20436479; 1 more
- Smad5: (TS23, RNA in situ) PMID:21267068
- Igf2: (TS24, RNA in situ) PMID:20436479; (TS20, RNA in situ) PMID:20436479; 1 more
- Ube2t: (TS23, RNA in situ) PMID:21267068
- Rrm1: (TS23, RNA in situ) PMID:21267068
- Zic3: (TS22, RNA in situ) PMID:20436479; (TS20, RNA in situ) PMID:20436479; 1 more
- Wnt7a: (TS22, RNA in situ) PMID:20436479; (TS20, RNA in situ) PMID:20436479; 1 more
- Dmbx1: (TS22, RNA in situ) PMID:20436479; (TS20, RNA in situ) PMID:20436479; 1 more
- Ncan: (TS22, RNA in situ) PMID:20436479; (TS24, RNA in situ) PMID:20436479; 1 more
- Tgif2 (TGFB-induced factor homeobox 2): (TS23, RNA in situ) PMID:21267068
- Acvr1: (TS22, RNA in situ) PMID:20436479; (TS24, RNA in situ) PMID:20436479; 1 more
- Fem1b: (TS24, RNA in situ) PMID:20436479; (TS20, RNA in situ) PMID:20436479; 1 more
- Tnc: (TS23, RNA in situ) PMID:21267068
- Hes5: (TS22, RNA in situ) PMID:20436479; (TS20, RNA in situ) PMID:20436479; 2 more
- Tmem151a: (TS22, RNA in situ) PMID:20436479; (TS20, RNA in situ) PMID:20436479; 1 more
- H1f5: (TS23, RNA in situ) PMID:21267068
- Dhrs7: (TS23, RNA in situ) PMID:21267068
- Gnao1: (TS20, RNA in situ) PMID:20436479; (TS22, RNA in situ) PMID:20436479; 1 more
- Adamts2: (TS20, RNA in situ) PMID:20436479; (TS22, RNA in situ) PMID:20436479; 1 more
- Cdh11 (cadherin 11): (TS24, RNA in situ) PMID:8853994
- Fam107a: (TS24, RNA in situ) PMID:20436479; (TS20, RNA in situ) PMID:20436479; 1 more
- Zfp445: (TS24, RNA in situ) PMID:20436479; (TS20, RNA in situ) PMID:20436479; 1 more
- Bcor: (TS22, RNA in situ) PMID:20436479; (TS23, RNA in situ) PMID:21267068; 2 more
- Spata13: (TS24, RNA in situ) PMID:20436479; (TS22, RNA in situ) PMID:20436479; 2 more
- Slc5a3: (TS23, RNA in situ) PMID:21267068
- Adhfe1: (TS23, RNA in situ) PMID:21267068
- Epdr1: (TS22, RNA in situ) PMID:20436479; (TS24, RNA in situ) PMID:20436479; 1 more
- Per2: (TS23, RNA in situ) PMID:21267068
- Tars1: (TS23, RNA in situ) PMID:21267068
- Dnajb13: (TS23, RNA in situ) PMID:21267068
- Sox3: (TS23, RNA in situ) PMID:21267068
- Sox4: (TS22, RNA in situ) PMID:20436479; (TS20, RNA in situ) PMID:20436479; 1 more
- Nova1: (TS20, RNA in situ) PMID:20436479; (TS22, RNA in situ) PMID:20436479; 1 more
- Cdh6 (cadherin 6): (TS20, RNA in situ) PMID:9126293
- Hacl1: (TS23, RNA in situ) PMID:21267068
- Ltbp3: (TS20, RNA in situ) PMID:20436479; (TS22, RNA in situ) PMID:20436479; 1 more
- Nfkb1: (TS23, RNA in situ) PMID:21267068
- Rdh11: (TS24, RNA in situ) PMID:20436479; (TS20, RNA in situ) PMID:20436479; 1 more
- Cdh4: (TS20, RNA in situ) PMID:8853994
- Foxb1: (TS23, RNA in situ) PMID:21267068; (TS22, RNA in situ) PMID:20436479; 2 more
- Kcna2: (TS20, RNA in situ) PMID:20436479; (TS22, RNA in situ) PMID:20436479; 1 more
- Clybl: (TS23, RNA in situ) PMID:21267068
- Kcne5: (TS23, RNA in situ) PMID:21267068
- H1f3 (H1.3 linker histone, cluster member): (TS23, RNA in situ) PMID:21267068
- Sipa1l1: (TS24, RNA in situ) PMID:20436479; (TS20, RNA in situ) PMID:20436479; 1 more
- Serpine2: (TS23, RNA in situ) PMID:21267068
- Zic1: (TS23, RNA in situ) PMID:21267068
- Zbtb18: (TS20, RNA in situ) PMID:17447250
- Plxna3 (plexin A3): (TS22, RNA in situ) PMID:20436479; (TS20, RNA in situ) PMID:20436479; 1 more
- Lhx1: (TS24, RNA in situ) PMID:20436479; (TS20, RNA in situ) PMID:20436479; 1 more
- Lxn: (TS23, RNA in situ) PMID:21267068
- Nckap5: (TS23, RNA in situ) PMID:21267068
- Kcnj10: (TS23, RNA in situ) PMID:21267068
- Mir124-2hg: (TS22, RNA in situ) PMID:20436479; (TS24, RNA in situ) PMID:20436479; 1 more
- Ypel4 (yippee like 4): (TS20, RNA in situ) PMID:20436479; (TS24, RNA in situ) PMID:20436479; 1 more
- Lhx5: (TS22, RNA in situ) PMID:20436479; (TS24, RNA in situ) PMID:20436479; 1 more
- Il1rap: (TS24, RNA in situ) PMID:20436479; (TS22, RNA in situ) PMID:20436479; 1 more
- Six3os1: (TS20, RNA in situ) PMID:17084678; (TS22, RNA in situ) PMID:17084678
- Epha3: (TS22, RNA in situ) PMID:20436479; (TS24, RNA in situ) PMID:20436479; 1 more
- Ago1 (argonaute RISC catalytic subunit 1): (TS23, RNA in situ) PMID:21267068
- Pak3: (TS22, RNA in situ) PMID:20436479; (TS24, RNA in situ) PMID:20436479; 1 more
- Col22a1: (TS22, RNA in situ) PMID:20436479; (TS24, RNA in situ) PMID:20436479; 1 more
- Sema6a: (TS20, RNA in situ) PMID:20436479; (TS24, RNA in situ) PMID:20436479; 1 more
- Ltbp1: (TS20, RNA in situ) PMID:20436479; (TS24, RNA in situ) PMID:20436479; 1 more
- Pou2f2: (TS24, RNA in situ) PMID:20436479; (TS20, RNA in situ) PMID:20436479; 1 more
- Lhx6: (TS20, RNA in situ) PMID:20436479; (TS24, RNA in situ) PMID:20436479; 1 more
- Snx5: (TS23, RNA in situ) PMID:21267068
- Kcnk2: (TS23, RNA in situ) PMID:21267068
- Ckap2: (TS23, RNA in situ) PMID:21267068
- Bst1: (TS25, immunohistochemistry) PMID:28340569
- Efnb1: (TS22, RNA in situ) PMID:20436479; (TS24, RNA in situ) PMID:20436479; 2 more
- Jam3 (junction adhesion molecule 3): (TS23, RNA in situ) PMID:21267068
- Smc2: (TS23, RNA in situ) PMID:21267068
- Mir9-3hg: (TS23, RNA in situ) PMID:21267068
- Gli1: (TS23, RNA in situ) PMID:21267068
- Rora: (TS22, RNA in situ) PMID:20436479; (TS20, RNA in situ) PMID:20436479; 1 more
- Sall1: (TS23, RNA in situ) PMID:21267068
- Ckm: (TS23, RNA in situ) PMID:21267068
- Rcc2: (TS23, RNA in situ) PMID:21267068
- Wnt7b: (TS20, RNA in situ) PMID:20436479; (TS22, RNA in situ) PMID:20436479; 1 more
- Lhx2: (TS20, RNA in situ) PMID:20436479; (TS24, RNA in situ) PMID:20436479; 1 more
- Aldoart2 (aldolase 1 A, retrogene 2): (TS23, RNA in situ) PMID:21267068
- Ivns1abp: (TS23, RNA in situ) PMID:21267068
- Zfp24: (TS20, RNA in situ) PMID:18096443
- Ctso: (TS23, RNA in situ) PMID:21267068
- Ssbp2: (TS22, RNA in situ) PMID:20436479; (TS20, RNA in situ) PMID:20436479; 1 more
- Capn7: (TS22, RNA in situ) PMID:20436479; (TS24, RNA in situ) PMID:20436479; 1 more
- Foxd1 (forkhead box D1): (TS24, RNA in situ) PMID:20436479; (TS20, RNA in situ) PMID:20436479; 2 more
- Cst3: (TS23, RNA in situ) PMID:21267068
- Gstm1: (TS23, RNA in situ) PMID:21267068
- Spink4: (TS23, RNA in situ) PMID:21267068
- Dhcr24: (TS23, RNA in situ) PMID:21267068
- Spon1: (TS23, RNA in situ) PMID:21267068
- Nexmif: (TS20, RNA in situ) PMID:20436479; (TS22, RNA in situ) PMID:20436479; 1 more
- Plod1: (TS23, RNA in situ) PMID:21267068
- Stxbp6 (syntaxin binding protein 6 (amisyn)): (TS23, RNA in situ) PMID:21267068
- Slc35f1: (TS23, RNA in situ) PMID:21267068
- Irs4: (TS20, RNA in situ) PMID:20436479
- Fam110d: (TS23, RNA in situ) PMID:21267068
- Spice1: (TS23, RNA in situ) PMID:21267068
- Tacc3: (TS23, RNA in situ) PMID:21267068
- Islr2: (TS24, RNA in situ) PMID:20436479; (TS20, RNA in situ) PMID:20436479; 1 more
- P4ha3 (procollagen-proline, 2-oxoglutarate 4-dioxygenase (proline 4-hydroxylase), alpha polypeptide III): (TS23, RNA in situ) PMID:21267068
- Acot1: (TS23, RNA in situ) PMID:21267068
- Zgrf1: (TS23, RNA in situ) PMID:21267068
- Lhx1os: (TS24, RNA in situ) PMID:20436479; (TS20, RNA in situ) PMID:20436479; 1 more
- Igfbp5: (TS20, RNA in situ) PMID:20436479; (TS22, RNA in situ) PMID:20436479; 1 more
- Rufy3: (TS22, RNA in situ) PMID:20436479; (TS20, RNA in situ) PMID:20436479; 1 more
- Timp3: (TS23, RNA in situ) PMID:21267068
- Ntrk1: (TS22, RNA in situ) PMID:20436479; (TS20, RNA in situ) PMID:20436479; 1 more
- Fkbp1a: (TS23, RNA in situ) PMID:21267068
- Lmnb1: (TS23, RNA in situ) PMID:21267068
- Ak3: (TS23, RNA in situ) PMID:21267068
- Rgs20: (TS23, RNA in situ) PMID:21267068
- Ypel2: (TS24, RNA in situ) PMID:20436479; (TS20, RNA in situ) PMID:20436479; 1 more
- Polr2h: (TS23, RNA in situ) PMID:21267068
- Tgfbr1: (TS24, RNA in situ) PMID:20436479; (TS22, RNA in situ) PMID:20436479; 1 more
- Mtmr10: (TS23, RNA in situ) PMID:21267068
- Dlk1: (TS22, RNA in situ) PMID:20436479; (TS20, RNA in situ) PMID:20436479; 1 more
- Cyp7b1: (TS23, RNA in situ) PMID:21267068
- Srf: (TS22, RNA in situ) PMID:20436479; (TS20, RNA in situ) PMID:20436479; 1 more
- Ift80: (TS23, RNA in situ) PMID:21267068
- Nr1d1: (TS22, RNA in situ) PMID:20436479; (TS24, RNA in situ) PMID:20436479; 1 more
- Ext1: (TS23, RNA in situ) PMID:21267068
- Diaph3: (TS23, RNA in situ) PMID:21267068
- Iqgap2: (TS23, RNA in situ) PMID:21267068
- Tspan15: (TS23, RNA in situ) PMID:21267068
- Qki: (TS23, RNA in situ) PMID:21267068
- Gfra1: (TS20, RNA in situ) PMID:20436479; (TS24, RNA in situ) PMID:20436479; 1 more
- Six3: (TS22, RNA in situ) PMID:17084678; (TS20, immunohistochemistry) PMID:17084678; 1 more
- Mybl2: (TS23, RNA in situ) PMID:21267068
- Adgrv1: (TS24, RNA in situ) PMID:20436479; (TS20, RNA in situ) PMID:20436479; 1 more
- Idi1: (TS23, RNA in situ) PMID:21267068
- Cchcr1: (TS23, RNA in situ) PMID:21267068
- Tbx19: (TS24, RNA in situ) PMID:20436479; (TS22, RNA in situ) PMID:20436479; 1 more
- Lsamp: (TS20, RNA in situ) PMID:20436479; (TS22, RNA in situ) PMID:20436479; 1 more
- Gpc1: (TS23, RNA in situ) PMID:21267068
- Tsc22d1: (TS24, RNA in situ) PMID:20436479; (TS22, RNA in situ) PMID:20436479; 1 more
- Neurog2: (TS23, RNA in situ) PMID:21267068
- Pomc (pro-opiomelanocortin-alpha): (TS24, RNA in situ) PMID:20436479; (TS22, RNA in situ) PMID:20436479; 1 more
- Ctnnb1: (TS20, RNA in situ) PMID:20436479; (TS22, RNA in situ) PMID:20436479; 2 more
- Tonsl: (TS23, RNA in situ) PMID:21267068
- Cdkn2c: (TS23, RNA in situ) PMID:21267068
- Rgs16: (TS23, RNA in situ) PMID:21267068
- Frem1: (TS23, RNA in situ) PMID:21267068
- Rcn2 (reticulocalbin 2): (TS23, RNA in situ) PMID:21267068
- Parm1: (TS24, RNA in situ) PMID:20436479; (TS22, RNA in situ) PMID:20436479; 1 more
- Fst: (TS22, RNA in situ) PMID:20436479; (TS20, RNA in situ) PMID:20436479; 1 more
- Kifc1: (TS23, RNA in situ) PMID:21267068
- Emx2: (TS22, RNA in situ) PMID:20436479; (TS24, RNA in situ) PMID:20436479; 1 more
- Tesk2: (TS23, RNA in situ) PMID:21267068
- Appl2: (TS23, RNA in situ) PMID:21267068
- Smc4: (TS23, RNA in situ) PMID:21267068
- Mid1: (TS23, RNA in situ) PMID:21267068
- Rad54l: (TS23, RNA in situ) PMID:21267068
- Coq8b: (TS23, RNA in situ) PMID:21267068
- Gpam: (TS23, RNA in situ) PMID:21267068
- Slc17a6 (solute carrier family 17 (sodium-dependent inorganic phosphate cotransporter), member 6): (TS22, RNA in situ) PMID:20436479; (TS24, RNA in situ) PMID:20436479; 1 more
- Afap1l2: (TS23, RNA in situ) PMID:21267068
- Mmd2: (TS23, RNA in situ) PMID:21267068
- Epha8: (TS20, RNA in situ) PMID:20436479; (TS22, RNA in situ) PMID:20436479; 1 more
- Thsd4 (thrombospondin, type I, domain containing 4): (TS22, RNA in situ) PMID:20436479; (TS20, RNA in situ) PMID:20436479; 1 more
- Arhgap11a: (TS23, RNA in situ) PMID:21267068
- Tnfaip8 (tumor necrosis factor, alpha-induced protein 8): (TS23, RNA in situ) PMID:21267068
- Tenm2: (TS22, RNA in situ) PMID:20436479; (TS20, RNA in situ) PMID:20436479; 1 more
- Pea15b-ps: (TS23, RNA in situ) PMID:21267068
- Nhlh2: (TS22, RNA in situ) PMID:20436479; (TS24, RNA in situ) PMID:20436479; 1 more
- Asf1a: (TS23, RNA in situ) PMID:21267068
- Fermt2: (TS23, RNA in situ) PMID:21267068
- 2810459M11Rik: (TS23, RNA in situ) PMID:21267068
- Eif2s1: (TS23, RNA in situ) PMID:21267068
- Rassf4: (TS23, RNA in situ) PMID:21267068
- Fzd9: (TS23, RNA in situ) PMID:21267068
- Wnt9a: (TS24, RNA in situ) PMID:20436479; (TS22, RNA in situ) PMID:20436479; 1 more
- Otx2: (TS22, RNA in situ) PMID:20436479; (TS24, RNA in situ) PMID:20436479; 2 more
- Pgpep1: (TS23, RNA in situ) PMID:21267068
- Fignl1 (fidgetin-like 1): (TS23, RNA in situ) PMID:21267068
- Gpr50: (TS20, RNA in situ) PMID:20436479; (TS22, RNA in situ) PMID:20436479; 2 more
- Kif23: (TS23, RNA in situ) PMID:21267068
- Prex1: (TS23, RNA in situ) PMID:21267068
- Tspan18: (TS23, RNA in situ) PMID:21267068
- Cd164: (TS23, RNA in situ) PMID:21267068
- Gdf10: (TS23, RNA in situ) PMID:21267068; (TS24, RNA in situ) PMID:20436479; 2 more
- Neurog3: (TS23, RNA in situ) PMID:21267068
- P2rx4: (TS23, RNA in situ) PMID:21267068
- Lef1: (TS22, RNA in situ) PMID:20436479; (TS20, RNA in situ) PMID:20436479; 1 more
- Wee1: (TS23, RNA in situ) PMID:21267068
- Tspan11: (TS23, RNA in situ) PMID:21267068
- Sfrp2 (secreted frizzled-related protein 2): (TS24, RNA in situ) PMID:20436479; (TS22, RNA in situ) PMID:20436479; 1 more
- Nap1l5: (TS20, RNA in situ) PMID:20436479; (TS22, RNA in situ) PMID:20436479; 1 more
- Mir291b: (TS23, RNA in situ) PMID:21267068
- Psat1: (TS23, RNA in situ) PMID:21267068
- Neurog1: (TS22, RNA in situ) PMID:20436479; (TS20, RNA in situ) PMID:20436479; 1 more
- Racgap1: (TS23, RNA in situ) PMID:21267068
- Tsr3: (TS22, RNA in situ) PMID:20436479; (TS20, RNA in situ) PMID:20436479; 1 more
- Lap3: (TS23, RNA in situ) PMID:21267068
- Shh: (TS23, RNA in situ) PMID:21267068
- Add3: (TS23, RNA in situ) PMID:21267068
- Pgam2: (TS23, RNA in situ) PMID:21267068
- Paqr7: (TS23, RNA in situ) PMID:21267068
- Spc25: (TS23, RNA in situ) PMID:21267068; (TS20, RNA in situ) PMID:20436479; 2 more
- Shcbp1: (TS22, RNA in situ) PMID:20436479; (TS20, RNA in situ) PMID:20436479; 1 more
- Dusp4: (TS22, RNA in situ) PMID:20436479; (TS20, RNA in situ) PMID:20436479; 1 more
- Fgf15: (TS22, RNA in situ) PMID:20436479; (TS23, RNA in situ) PMID:21267068; 2 more
- Foxg1: (TS24, RNA in situ) PMID:20436479; (TS22, RNA in situ) PMID:20436479; 1 more
- Dync2h1: (TS23, RNA in situ) PMID:21267068
- Plpp3: (TS23, RNA in situ) PMID:21267068
- Gpm6b: (TS24, RNA in situ) PMID:20436479; (TS20, RNA in situ) PMID:20436479; 2 more
- Lig1: (TS23, RNA in situ) PMID:21267068
- Bmper: (TS24, RNA in situ) PMID:20436479; (TS20, RNA in situ) PMID:20436479; 1 more
- Igdcc3: (TS24, RNA in situ) PMID:20436479; (TS20, RNA in situ) PMID:20436479; 1 more
- Ezr (ezrin): (TS23, RNA in situ) PMID:21267068
- Shroom3: (TS23, RNA in situ) PMID:21267068
- Lcor: (TS22, RNA in situ) PMID:20436479; (TS24, RNA in situ) PMID:20436479; 1 more
- Rorb: (TS22, RNA in situ) PMID:20436479; (TS24, RNA in situ) PMID:20436479; 1 more
- Mt3: (TS23, RNA in situ) PMID:21267068
- Cxcr4: (TS23, RNA in situ) PMID:21267068
- Thrsp: (TS22, RNA in situ) PMID:20436479; (TS24, RNA in situ) PMID:20436479; 1 more
- Fam180a: (TS23, RNA in situ) PMID:21267068
- Cdh2: (TS21, immunohistochemistry) PMID:32792525
- Rad1: (TS23, RNA in situ) PMID:21267068
- Mfng: (TS24, RNA in situ) PMID:20436479; (TS22, RNA in situ) PMID:20436479; 2 more
- Rasgrf1: (TS24, RNA in situ) PMID:20436479; (TS22, RNA in situ) PMID:20436479; 1 more
- Vax1 (ventral anterior homeobox 1): (TS20, RNA in situ) PMID:20436479; (TS22, RNA in situ) PMID:20436479; 1 more
- Zfp462: (TS22, RNA in situ) PMID:20436479; (TS20, RNA in situ) PMID:20436479; 1 more
- Aurka: (TS23, RNA in situ) PMID:21267068
- Trip13 (thyroid hormone receptor interactor 13): (TS23, RNA in situ) PMID:21267068
- Timp4: (TS23, RNA in situ) PMID:21267068
- Vit (vitrin): (TS23, RNA in situ) PMID:21267068
- Bcar3 (breast cancer anti-estrogen resistance 3): (TS23, RNA in situ) PMID:21267068
- Echs1: (TS23, RNA in situ) PMID:21267068
- Gatd3a: (TS23, RNA in situ) PMID:21267068
- Tbx2: (TS24, RNA in situ) PMID:20436479; (TS22, RNA in situ) PMID:20436479; 1 more
- Spdl1: (TS23, RNA in situ) PMID:21267068
- Trp53inp1: (TS24, RNA in situ) PMID:20436479; (TS22, RNA in situ) PMID:20436479; 1 more
- Ect2: (TS23, RNA in situ) PMID:21267068
- Supt16: (TS23, RNA in situ) PMID:21267068
- Gng12: (TS23, RNA in situ) PMID:21267068
- Srsf6: (TS23, RNA in situ) PMID:21267068
- Sez6: (TS24, RNA in situ) PMID:20436479; (TS22, RNA in situ) PMID:20436479; 1 more
- Fzd3 (frizzled class receptor 3): (TS24, RNA in situ) PMID:20436479; (TS20, RNA in situ) PMID:20436479; 1 more

Structure: hypothalamus ventricular layer
Identifier: EMAPA:17539
Parent terms: is a diencephalon ventricular layer; part of hypothalamus
